GO term: MHC class II protein complex binding
Species: Homo sapiens
Database: Gene Ontology annotations
Description: Binding to a class II major histocompatibility complex.
Identifier: GO:0023026
Parent terms: is a MHC protein complex binding
Child terms with annotated genes: MHC class II protein binding, via antigen binding groove (1)
Aspect: molecular function
Evidence codes: HDA high-throughput direct assay; IBA biological aspect of ancestor; IDA direct assay

Genes annotated directly (17):
- ANXA11 (annexin A11): enables, HDA PMID:20458337
- ATP1B1 (ATPase Na+/K+ transporting subunit beta 1): enables, HDA PMID:20458337
- CD4 (CD4 molecule): enables, IDA PMID:27114505; IBA
- CD74 (CD74 molecule): enables, IDA PMID:1448172
- CD81 (CD81 molecule): enables, HDA PMID:20458337
- HLA-DMA (major histocompatibility complex, class II, DM alpha): enables, IDA PMID:22733780; IDA PMID:23260142; IDA PMID:9075930; IBA
- HLA-DMB (major histocompatibility complex, class II, DM beta): enables, IDA PMID:22733780; IDA PMID:23260142; IDA PMID:9075930; IBA
- HLA-DOA (major histocompatibility complex, class II, DO alpha): enables, IDA PMID:22733780; IBA
- HLA-DOB (major histocompatibility complex, class II, DO beta): enables, IDA PMID:22733780; IBA
- HLA-DRA (major histocompatibility complex, class II, DR alpha): enables, HDA PMID:20458337; IBA
- HLA-DRB1 (major histocompatibility complex, class II, DR beta 1): enables, HDA PMID:20458337; IBA
- HSP90AA1 (heat shock protein 90 alpha family class A member 1): enables, HDA PMID:20458337
- HSP90AB1 (heat shock protein 90 alpha family class B member 1): enables, HDA PMID:20458337
- HSPA8 (heat shock protein family A (Hsp70) member 8): enables, HDA PMID:20458337
- MS4A1 (membrane spanning 4-domains A1): enables, HDA PMID:20458337
- PKM (pyruvate kinase M1/2): enables, HDA PMID:20458337
- YWHAE (tyrosine 3-monooxygenase/tryptophan 5-monooxygenase activation protein epsilon): enables, HDA PMID:20458337

Genes annotated directly: enables, IBA (10):
HLA-DQA1, HLA-DRB4, HLA-DQA2, B2M, HLA-DQB2, HLA-DRB3, HLA-DQB1, HLA-DPA1, HLA-DRB5, HLA-DPB1
